# tryptophan binding

Organism: Aspergillus nidulans FGSC A4
Source: Gene Ontology annotations
Aspect: molecular function
Evidence codes: IEA electronic annotation

Binding to 2-amino-3-(1H-indol-3-yl)propanoic acid.

Genes annotated directly (1):
- ANIA_06866 (chorismate mutase ARO7): enables, IEA

Identifier: GO:0120284
Synonyms: Trp binding
Parent terms: is a amino acid binding; is a carboxylic acid binding; is a cation binding; is a heterocyclic compound binding
